Organism: Homo sapiens
Source: Enrichr library DisGeNET
Set type: genes associated with a disease
Resource: https://www.disgenet.org

Genes (35):
- ABCG5 (ATP binding cassette subfamily G member 5)
- ABCG8 (ATP binding cassette subfamily G member 8)
- AGER (advanced glycosylation end-product specific receptor)
- AGXT (alanine--glyoxylate aminotransferase)
- APOB (apolipoprotein B)
- APOE (apolipoprotein E)
- CCR5 (C-C motif chemokine receptor 5)
- CRP (C-reactive protein)
- CYBA (cytochrome b-245 alpha chain)
- DHX40 (DEAH-box helicase 40)
- ELN (elastin)
- F2 (coagulation factor II, thrombin)
- FAS (Fas cell surface death receptor)
- HP (haptoglobin)
- HSPA4 (heat shock protein family A (Hsp70) member 4)
- IL6 (interleukin 6)
- JAK2 (Janus kinase 2)
- LDLR (low density lipoprotein receptor)
- LDLRAP1 (low density lipoprotein receptor adaptor protein 1)
- LMNA (lamin A/C)
- MIF (macrophage migration inhibitory factor)
- MMP3 (matrix metallopeptidase 3)
- MMRN1 (multimerin 1)
- MPL (MPL proto-oncogene, thrombopoietin receptor)
- MTHFR (methylenetetrahydrofolate reductase)
- NNMT (nicotinamide N-methyltransferase)
- OR10A4 (olfactory receptor family 10 subfamily A member 4)
- PADI4 (peptidyl arginine deiminase 4)
- PCSK9 (proprotein convertase subtilisin/kexin type 9)
- PLG (plasminogen)
- SERPINE1 (serpin family E member 1)
- THPO (thrombopoietin)
- TNFRSF11B (TNF receptor superfamily member 11b)
- VEGFA (vascular endothelial growth factor A)
- VWF (von Willebrand factor)

Gene set: Peripheral arterial occlusive disease
